Gene list: Export of Viral Ribonucleoproteins from Nucleus
Species: Homo sapiens
Database: Harmonizome dataset Reactome Pathways 2024
Link: https://reactome.org/PathwayBrowser/#/R-HSA-168274
Set type: pathway
Association: protein-pathway associations from curated pathways
Measurement: association by literature curation

Genes (37):
- AAAS (aladin WD repeat nucleoporin)
- BLOC1S6 (biogenesis of lysosomal organelles complex 1 subunit 6)
- GNL3 (G protein nucleolar 3)
- HSPA1A (heat shock protein family A (Hsp70) member 1A)
- NDC1 (NDC1 transmembrane nucleoporin)
- NUP107 (nucleoporin 107)
- NUP133 (nucleoporin 133)
- NUP153 (nucleoporin 153)
- NUP155 (nucleoporin 155)
- NUP160 (nucleoporin 160)
- NUP188 (nucleoporin 188)
- NUP205 (nucleoporin 205)
- NUP210 (nucleoporin 210)
- NUP214 (nucleoporin 214)
- NUP35 (nucleoporin 35)
- NUP37 (nucleoporin 37)
- NUP42 (nucleoporin 42)
- NUP43 (nucleoporin 43)
- NUP50 (nucleoporin 50)
- NUP54 (nucleoporin 54)
- NUP58 (nucleoporin 58)
- NUP62 (nucleoporin 62)
- NUP85 (nucleoporin 85)
- NUP88 (nucleoporin 88)
- NUP93 (nucleoporin 93)
- NUP98 (nucleoporin 98 and 96 precursor)
- PBRM1 (polybromo 1)
- POM121 (POM121 transmembrane nucleoporin)
- POM121C (POM121 transmembrane nucleoporin C)
- RAE1 (ribonucleic acid export 1)
- RAN (RAN, member RAS oncogene family)
- RANBP2 (RAN binding protein 2)
- SEC13 (SEC13 homolog, nuclear pore and COPII component)
- SEH1L (SEH1 like nucleoporin)
- TPR (translocated promoter region, nuclear basket protein)
- XPO1 (exportin 1)
- ZNF384 (zinc finger protein 384)
